Phenotype: increased level of iron assimilation gene mRNA during vegetative growth
Species: Schizosaccharomyces pombe
Database: PomBase single-locus phenotype annotations
Description: A cell phenotype observed in the vegetative growth phase of the life cycle in which the amount of one or more iron assimilation RNAs measured in a cell is higher than normal (i.e. higher than observed in wild-type cells). Iron assimilation RNAs are transcribed from genes whose products are involved in any process in which iron is solubilized and transported into a cell.
Identifier: FYPO:0005420
Synonyms: increased level of iron assimilation gene RNA during vegetative growth; increased level of iron assimilation gene transcripts during vegetative growth
Parent terms: is a increased RNA level during vegetative growth

Genes whose perturbation gives this phenotype (6):
- fep1 (Fe-sensing transcription factor Fep1): fep1-C4S (unknown, Not assayed or wild type, transcript expression level) PMID:25806539; fep1delta (deletion, transcript expression level) PMID:25806539
- trz2 (3'-tRNA-processing endonuclease Trz2): trz2+ (wild_type, Overexpression, microscopy) PMID:30393157
- iss1 (fip1-like pre-mRNA polyadenylation factor): iss1-deltaC38 (partial_amino_acid_deletion, Not assayed or wild type, transcript expression level) PMID:32101745
- ppr10 (protein Ppr10): ppr10::KanMX6 (disruption, Null, transcript expression level) PMID:27886462
- yta12 (m-AAA protease Yta12): yta12delta (deletion, transcript expression level) PMID:21354177
- SPOM_SPAC12B10.01C (ubiquitin-protein ligase E3): hul6delta (deletion, transcript expression level) PMID:42489909
